# SMAD5 (SMAD family member 5)

Organism: Homo sapiens
Source: ChEA3 tissue library, innate immunity
Content: genes co-expressed with the factor in samples of this tissue

Co-expressed genes (300):
FAM199X, TM9SF3, PJA2, CANX, SERINC1, ZMYND11, ZNF354C, GSK3B, CLCN3, SEPTIN2, CASD1, CDC42BPA, PREPL, ANKRD50, SCAMP1, FBXW11, PTPN11, YES1, DHX40, YAP1, QKI, MTX3, ZMAT3, MPDZ, RPRD1A,
SPIN1, LGR4, TNKS, SLC30A9, UBE3A, FER, MATR3, SLC12A2, SEPTIN11, PRKCI, LRP6, SPAST, HLTF, CMTM4, ERBIN, DYNC2H1, PAFAH1B1, TTC3, GNAI1, NUDT3, RABGAP1, DYNC1H1, NSD3, ZNF664, DZIP1,
SCRN1, HACD3, GAB1, MIB1, TMEM65, ABI2, FAT1, TJP1, FZD3, MID1, PCDH7, PCNX4, DYNC1LI2, SNAPC3, USP22, ZNF711, MSL1, NCKAP1, FUBP3, KIF1B, LRRC4C, ENAH, FBXO11, LRCH2, SACS,
SGCB, IRS1, RUFY3, PYGO1, SPTBN1, DDX6, FAT4, SIPA1L2, PEG3, TEAD1, ADGRL2, KCTD3, MYH10, RSBN1, TRIM37, USP31, MYEF2, SEPTIN7, TMEM106B, ZNF558, EXOC5, ZNF532, MMP16, EGLN1, FAM171B,
ZFYVE9, WNK3, USP47, JAM3, TMEM200C, PTPN21, MCC, TAOK1, BCL9, GPRASP2, MARCHF6, PTPRG, WASF3, LNPK, CXADR, NF1, SOX9, FAT3, PCDHA6, DACH1, TP53BP1, SMARCA1, MAP1B, SCN8A, AKT3,
LSM14A, PAX3, TMEM47, NOS1AP, AFDN, ARHGAP35, CCDC102B, NBEA, TENM3, GUCY1A2, EFNB2, COL4A5, PPP2R5E, PPP1R9A, NR3C2, PCDHB2, PCDHB10, MAGI1, PNMA2, VGLL3, TOX3, ARPP19, CAP2, BICD1, PIP4K2B,
PRICKLE2, FAM184A, PPP1R3C, TRIM2, TCAF1, PDE3A, HACE1, CASK, ATRX, PPP1CB, EPB41L4B, GLI3, ACBD5, MAP2, ZNF536, LRATD2, NUCKS1, ANK2, FNBP1L, ATAD1, AMOTL1, TRPC1, ARMCX3, WWTR1, ZEB1,
PTPN13, AP2B1, KIF5C, LIFR, ERBB4, NINL, PCDHA11, NAP1L1, OGA, RFX3, ASXL3, FAM168B, ZIC3, MBOAT2, NOVA2, LCA5, KRAS, SH3BGRL2, SYT11, PGAP1, CBX1, ALKBH5, RP11-382A20.3, STOX2, SCRN3,
ROBO1, RBFOX2, CDH2, BOD1L1, P4HA1, PREX2, SMC3, ARL10, DDAH1, PFN2, PCDH17, RP3-403A15.5, KIAA1549, ST8SIA1, PCDH10, RSF1, TSPAN6, GRIA3, ADGRL3, PARD3, DCLK1, CNTNAP2, RCN2, AXIN2, PDZRN3,
APC, CADM2, ADGRB3, KIF3A, DLG5, WNT3, SCN3A, CECR2, PDE1C, YWHAZ, SDK1, KIAA1549L, IPMK, TMEM178B, TSPYL4, NDFIP1, ARHGAP21, VANGL2, PNMA8A, FIGN, SLC35F1, ARHGAP39, ZIC5, SEMA6A, FSTL5,
GPAM, GPRASP1, FKBP9, APP, COL11A1, IGDCC4, TCEAL7, PARD3B, PRKAB2, GPM6B, MAP9, MAGI3, NRCAM, SLC39A10, TMEFF1, ZFHX4, IFT54, HMGN1, CEP290, MEGF10, PCDHB5, PTPRD, CSRNP3, DENND2A, MLF1,
CLVS2, SYNJ2BP, ZNF608, MAP6, GRIA4, ITSN1, ALKBH8, PCDHGB7, PLXNA2, MAPK10, AFAP1, POU3F2, NCAM2, DOCK7, NEO1, SOCS7, UNC5D, SOX11, UNC119B, ZIC1, TUSC3, C14orf132, SEC63, CAMSAP2, KATNAL1
